Compound: BENACTYZINE
Species: Homo sapiens
Database: Probes & Drugs

Targets (4):
- KMT2A (lysine methyltransferase 2A): biochemical pActivity 4.75
- CHRM5 (cholinergic receptor muscarinic 5): antagonist
- MEN1 (menin 1): biochemical pActivity 4.75
- AMPC: biochemical pActivity 4.4
